Organism: Mus musculus
Source: Enrichr library MGI Mammalian Phenotype Level 4 2024
Set type: genes associated with a phenotype
Resource: http://www.informatics.jax.org/

Genes (16):
- Fas (Fas cell surface death receptor)
- Aire (autoimmune regulator)
- Tgfb1 (transforming growth factor, beta 1)
- CCL21
- Xcl1 (chemokine (C motif) ligand 1)
- Map3k14 (mitogen-activated protein kinase kinase kinase 14)
- Il4 (interleukin 4)
- Il2ra (interleukin 2 receptor, alpha chain)
- Il2 (interleukin 2)
- Trex1 (three prime repair exonuclease 1)
- Ccr7 (C-C motif chemokine receptor 7)
- Nfkbiz (nuclear factor of kappa light polypeptide gene enhancer in B cells inhibitor, zeta)
- Thbs1 (thrombospondin 1)
- Ccnt1 (cyclin T1)
- Id3 (inhibitor of DNA binding 3)
- Cyp19a1 (cytochrome P450, family 19, subfamily a, polypeptide 1)

Gene list: Lacrimal Gland Inflammation MP:0008880
